# Top 500 down genes for SARS-CoV-2 infection in Rhesus macaques at Group 2 dose in Bronchoalveolar Lavage at 4 DPI from GSE156701

Organism: Homo sapiens
Source: Enrichr library COVID-19 Related Gene Sets 2021
Set type: gene sets from coronavirus studies: infection signatures, host interactors and screen hits
Resource: https://maayanlab.cloud/covid19/

Genes (417):
ABCA10, ABCA5, ABCB11, ACADL, ACE2, ACSF2, ACTN3, ADHFE1, ADORA1, AGBL4, AGR3, AGT, AIG1, AK1, AK7, AK9, AKAP14, ALDH3B2, ALOX12B, ALOX5, ANKRD37, APOBEC4, AR, ARHGEF37, ARHGEF9,
ARL13B, ARL3, ARMC3, ARMC9, ASB9, AVP, AWAT2, BAD, BAIAP2L1, BAMBI, BCAS1, BCO2, BEST2, BEX5, BIRC7, BMP4, BMPR1B, BMX, BTBD16, C4BPB, CACNA2D3, CALML4, CAPN11, CAPN9, CAPS,
CAPSL, CBLN4, CBR3, CCDC122, CCDC13, CCDC146, CCDC148, CCDC154, CCDC160, CCDC170, CCDC178, CCDC181, CCDC30, CCDC33, CCDC34, CCDC39, CCDC74B, CCL24, CD164L2, CD1B, CD1E, CDADC1, CDH1, CDK15, CDS1,
CEBPD, CELF4, CEP41, CES1, CETN2, CETN3, CFAP144, CFAP210, CHCHD5, CHRNA9, CIB1, CIB3, CIMAP3, CIMIP2B, CLDN3, CLDN8, CLEC11A, CLEC4D, CLEC4E, CLEC5A, CLGN, CLHC1, CLIC6, CLIP4, CLXN,
CMBL, CMTM8, CPA3, CRCT1, CRIM1, CRIP2, CSMD1, CSRP2, CST6, CTNNAL1, CYP4B1, CYYR1, DAW1, DCDC1, DLG2, DNAAF19, DNAH11, DNAH12, DNAH5, DNAH6, DNAH9, DNAI1, DNAL1, DNALI1, DPCD,
DPRX, DRC10, DRC11, DRC12, DRC2, DRC8, DRC9, DYDC1, DYDC2, DYNC2H1, DYNLRB2, DZANK1, ECI1, ECI2, EDNRA, EFCAB11, EFEMP1, EFHB, EMC4, ENKUR, ENPP4, ENTREP1, EPHX1, ESRRG, FAIM,
FAM161A, FAM161B, FAM177A1, FAM221A, FAM227B, FAM228B, FAM229B, FAM47E, FAM81B, FANK1, FBP1, FBP2, FBXO15, FBXO16, FCAMR, FCER1A, FCN3, FGF12, FGGY, FILIP1, FMO2, FOXP2, FRK, FSIP1, FXYD3,
GAS2L2, GATA2, GCA, GCHFR, GCSAML, GJB7, GLB1L2, GMNC, GOLGA6A, GPHN, GSTA3, GSTP1, GYPC, HAGHL, HBEGF, HLTF, HLX, HOXB6, HPD, HSD11B1L, HTR4, ICA1L, IFT46, IFT56, IFT74,
IFT81, IGF2BP2, IL13RA2, IL5RA, INHBA, INHBB, IQUB, IRX3, IRX5, ISL1, ISOC2, KAZN, KCNJ2, KCTD1, KIAA0825, KIF1A, KIF27, KIF6, KIF9, KLHDC9, KLHL32, KRT74, LAIR2, LCA5, LCA5L,
LEKR1, LRP2BP, LRRC23, LRRC34, LRRC36, LRRC43, LRRC46, LRRC49, LRRIQ1, LTBP1, LY6K, MACROD1, MAGIX, MAK, MAOB, MAP1A, MAP3K19, MAP6, MAP7, MAP9, MAPK10, MATN2, MB, MC3R, MDH1B,
MED11, MEIG1, MEIS2, METRN, MIPOL1, MLF1, MMP12, MNS1, MOK, MORN1, MORN2, MORN3, MORN5, MPST, MT1X, MUC15, MYADML2, MYCBP, MYLK, NBEA, NCALD, NEK10, NEK11, NEK5, NFIB,
NINL, NME5, NME9, NPHP1, NRG2, NSUN7, NTN5, NUDC, ODF2L, OVOL2, OXT, P4HTM, PACRG, PACSIN3, PAPPA2, PAQR5, PCDHB4, PDE3A, PDK4, PDZD4, PFN4, PIH1D2, PIM2, PIR, PIWIL2,
PKIG, PLIN5, PLSCR4, PLTP, PPDPF, PPP1R42, PRSS54, PSD3, PTCH1, PTGS1, PTPRT, QPRT, RAB17, RABL2B, RAMP1, REM2, RIBC2, RIIAD1, RNASE2, RNF183, RP1, RPGR, RSPH1, RSPH10B, RSPH4A,
RSPH9, SAMD15, SAPCD1, SCG3, SCG5, SCGB1D4, SCGB2A1, SEC14L3, SEMA3D, SERPINE2, SH3YL1, SIGLEC15, SLC25A14, SLC25A18, SLC51A, SLC6A13, SLC6A16, SLFN11, SMKR1, SNX20, SORCS1, SPA17, SPAG16, SPAG17, SPAG8,
SPATA17, SPATS1, SPEF1, SPEF2, SPNS3, SPSB2, SRD5A3, ST6GALNAC2, STMND1, STRBP, TAGLN3, TCEAL2, TEKT1, TEKT2, TENM4, TEX9, TFF3, TLL2, TMC5, TMEM139, TMEM175, TMEM212, TMEM232, TMEM255B, TMEM45B,
TMEM91, TNN, TNXB, TOX3, TPGS1, TPPP3, TPRN, TPSAB1, TRAPPC6A, TRHDE, TSGA10, TSNAXIP1, TSPAN1, TSPAN19, TST, TTC16, TTC36, TTLL10, TTLL6, TTLL9, TUSC3, UACA, UBXN10, ULK4, UNC119B,
UNC13A, UNC13C, UPF3B, USP2, USP51, VMO1, VNN1, WDR54, WDR93, WFDC3, WLS, WNT5B, ZBBX, ZBTB7C, ZC2HC1A, ZDHHC11, ZNF229

Study: GSE156701
